# ubiquitin-dependent protein catabolic process via the multivesicular body sorting pathway (GO:0043162)

Organism: Drosophila melanogaster
Source: FlyEnrichr library GO Biological Process 2018
Set type: genes annotated to a Gene Ontology biological process

Genes (11):
- Vps25 (Vacuolar protein sorting 25)
- Vps2 (Vacuolar protein sorting 2)
- Vps4 (Vacuolar protein sorting 4)
- lsn (larsen)
- Vps20 (Vacuolar protein sorting 20)
- shrb (shrub)
- Vps36 (Vacuolar protein sorting 36)
- Vsp37A (Vacuolar protein sorting 37A)
- Vps28 (Vacuolar protein sorting 28)
- CG10435 (uncharacterized protein)
- ALiX (ALG-2 interacting protein X)
